Organism: Mus musculus
Source: Alliance of Genome Resources disease annotations
Further genes annotated only to more specific terms: 2605
Evidence codes: IEA electronic annotation

Associated genes (64):
- Mpo (myeloperoxidase): implicated via orthology, IEA based on MPO (Hsa)
- Zic3 (zinc finger protein of the cerebellum 3): implicated via orthology, IEA based on ZIC3 (Hsa)
- Ndufb5 (NADH:ubiquinone oxidoreductase subunit B5): marker via orthology, IEA based on Ndufb5 (Rno)
- Tlr9 (toll-like receptor 9): implicated via orthology, IEA based on TLR9 (Hsa)
- Ppargc1a (peroxisome proliferative activated receptor, gamma, coactivator 1 alpha): implicated via orthology, IEA based on PPARGC1A (Hsa)
- Dbi (diazepam binding inhibitor): implicated via orthology, IEA based on ACB1 (Sce)
- Fto (FTO alpha-ketoglutarate dependent dioxygenase): implicated via orthology, IEA based on FTO (Hsa)
- Ddah1 (dimethylarginine dimethylaminohydrolase 1): implicated via orthology, IEA based on DDAH1 (Hsa)
- Mapk11 (mitogen-activated protein kinase 11): implicated via orthology, IEA based on pmk-1 (Cel), pmk-2 (Cel)
- Mapk13 (mitogen-activated protein kinase 13): implicated via orthology, IEA based on pmk-1 (Cel)
- Gnb1 (guanine nucleotide binding protein (G protein), beta 1): implicated via orthology, IEA based on gpb-1 (Cel)
- Cfh (complement component factor h): implicated via orthology, IEA based on CFH (Hsa)
- Ccnb2 (cyclin B2): implicated via orthology, IEA based on cyb-1 (Cel), cyb-2.1 (Cel)
- Adipoq (adiponectin, C1Q and collagen domain containing): marker via orthology, IEA based on ADIPOQ (Hsa)
- Gnb4 (guanine nucleotide binding protein (G protein), beta 4): implicated via orthology, IEA based on gpb-1 (Cel)
- Eef1g (eukaryotic translation elongation factor 1 gamma): implicated via orthology, IEA based on eef-1G (Cel)
- Mapk14 (mitogen-activated protein kinase 14): implicated via orthology, IEA based on pmk-1 (Cel), pmk-2 (Cel)
- Mthfr (methylenetetrahydrofolate reductase): implicated via orthology, IEA based on MTHFR (Hsa)
- Acbd7 (acyl-Coenzyme A binding domain containing 7): implicated via orthology, IEA based on ACB1 (Sce)
- Hp (haptoglobin): marker via orthology, IEA based on HP (Hsa)
- Gnb3 (guanine nucleotide binding protein (G protein), beta 3): implicated via orthology, IEA based on gpb-1 (Cel)
- Kif6 (kinesin family member 6): implicated via orthology, IEA based on KIF6 (Hsa)
- Arnt (aryl hydrocarbon receptor nuclear translocator): implicated via orthology, IEA based on aha-1 (Cel)
- Xdh (xanthine dehydrogenase): implicated via orthology, IEA based on XDH (Hsa)
- Ubr1 (ubiquitin protein ligase E3 component n-recognin 1): implicated via orthology, IEA based on UBR1 (Hsa)
- Gipr (gastric inhibitory polypeptide receptor): implicated via orthology, IEA based on GIPR (Hsa)
- Hsp90b1 (heat shock protein 90, beta (Grp94), member 1): implicated via orthology, IEA based on enpl-1 (Cel)
- Map2k1 (mitogen-activated protein kinase kinase 1): implicated via orthology, IEA based on MAP2K1 (Hsa)
- Ager (advanced glycosylation end product-specific receptor): implicated via orthology, IEA based on AGER (Hsa) | marker via orthology, IEA based on Ager (Rno)
- Arnt2 (aryl hydrocarbon receptor nuclear translocator 2): implicated via orthology, IEA based on aha-1 (Cel)
- Apoa4 (apolipoprotein A-IV): marker via orthology, IEA based on APOA4 (Hsa)
- Enpp1 (ectonucleotide pyrophosphatase/phosphodiesterase 1): implicated via orthology, IEA based on ENPP1 (Hsa)
- Gstt1 (glutathione S-transferase, theta 1): implicated via orthology, IEA based on GSTT1 (Hsa)
- Ccnb1 (cyclin B1): implicated via orthology, IEA based on cyb-1 (Cel), cyb-2.1 (Cel), cyb-2.2 (Cel)
- Lepr (leptin receptor): implicated via orthology, IEA based on Lepr (Rno)
- Hsp90ab1 (heat shock protein 90 alpha (cytosolic), class B member 1): implicated via orthology, IEA based on hsp-90 (Cel)
- Cd40lg (CD40 ligand): marker via orthology, IEA based on CD40LG (Hsa)
- Lipg (lipase G, endothelial type): implicated via orthology, IEA based on LIPG (Hsa)
- Mapk12 (mitogen-activated protein kinase 12): implicated via orthology, IEA based on pmk-1 (Cel), pmk-2 (Cel)
- Gpx3 (glutathione peroxidase 3): marker via orthology, IEA based on GPX3 (Hsa)
- Dll4 (delta like canonical Notch ligand 4): marker via orthology, IEA based on DLL4 (Hsa)
- Acadm (acyl-Coenzyme A dehydrogenase, medium chain): implicated via orthology, IEA based on acdh-8 (Cel)
- Hspa1a (heat shock protein family A (Hsp70) member 1A): marker via orthology, IEA based on HSPA1A (Hsa)
- Fgb (fibrinogen beta chain): implicated via orthology, IEA based on FGB (Hsa)
- Gnb2 (guanine nucleotide binding protein (G protein), beta 2): implicated via orthology, IEA based on gpb-1 (Cel)
- Notch1 (notch 1): marker via orthology, IEA based on NOTCH1 (Hsa)
- Ghrl (ghrelin): marker via orthology, IEA based on GHRL (Hsa)
- Apob (apolipoprotein B): marker via orthology, IEA based on APOB (Hsa)
- Gys1 (glycogen synthase 1, muscle): implicated via orthology, IEA based on GYS1 (Hsa)
- Crp (C-reactive protein, pentraxin-related): marker via orthology, IEA based on CRP (Hsa)
- Dbil5 (diazepam binding inhibitor-like 5): implicated via orthology, IEA based on ACB1 (Sce)
- Hsp90aa1 (heat shock protein 90, alpha (cytosolic), class A member 1): implicated via orthology, IEA based on hsp-90 (Cel)
- Ccl12 (C-C motif chemokine ligand 12): marker via orthology, IEA based on CCL2 (Hsa)
- Cfhr4 (complement factor H-related 4): implicated via orthology, IEA based on CFH (Hsa)
- Hif1a (hypoxia inducible factor 1, alpha subunit): implicated via orthology, IEA based on hif-1 (Cel)
- Gpx1 (glutathione peroxidase 1): implicated via orthology, IEA based on GPX1 (Hsa)
- Pparg (peroxisome proliferator activated receptor gamma): implicated via orthology, IEA based on PPARG (Hsa)
- Epas1 (endothelial PAS domain protein 1): implicated via orthology, IEA based on hif-1 (Cel)
- Agt (angiotensinogen): implicated via orthology, IEA based on AGT (Hsa)
- Plaur (plasminogen activator, urokinase receptor): marker via orthology, IEA based on PLAUR (Hsa)
- Usf1 (upstream transcription factor 1): implicated via orthology, IEA based on USF1 (Hsa)
- Hif3a (hypoxia inducible factor 3, alpha subunit): implicated via orthology, IEA based on hif-1 (Cel)
- Ccl2 (C-C motif chemokine ligand 2): marker via orthology, IEA based on CCL2 (Hsa)
- Ptgs2 (prostaglandin-endoperoxide synthase 2): implicated via orthology, IEA based on PTGS2 (Hsa)

Disease: cardiovascular system disease
A disease of anatomical entity which occurs in the blood, heart, blood vessels or the lymphatic system that passes nutrients (such as amino acids and electrolytes), gases, hormones, blood cells or lymph to and from cells in the body to help fight diseases and help stabilize body temperature and pH to maintain homeostasis.
Identifier: DOID:1287
Synonyms: cardiovascular disease; cardiovascular diseases; disease of subdivision of hemolymphoid system
Parent terms: is a disease of anatomical entity
Child terms with annotated genes: autoimmune disease of cardiovascular system (125); cardiovascular organ benign neoplasm (74); heart disease (1744); cardiovascular cancer (33); vascular disease (1988); Cardiovascular Abnormalities (509)
